# X-linked deafness 4

Organism: Danio rerio
Source: Alliance of Genome Resources disease annotations
Evidence codes: IEA electronic annotation

An X-linked nonsyndromic deafness characterized by progressive hearing loss with postlingual onset and earlier onset in males compared to females that has material basis in mutation in the SMPX gene on chromosome Xp22.12.

Associated genes (1):
- smpx (small muscle protein X-linked): implicated via orthology, IEA based on SMPX (Hsa), Smpx (Mmu)

Identifier: DOID:0111735
Synonyms: Deafness, Nonsyndromic Sensorineural Progressive 6; DFN6; DFNX4; HEARING LOSS, X-LINKED 4; progressive X-linked deafness 6
Parent terms: is a X-linked nonsyndromic deafness
